Organism: Xenopus laevis
Source: Gene Ontology annotations
Aspect: biological process
Evidence codes: IEA electronic annotation; ISS sequence or structural similarity

Genes annotated directly (1):
- tdo2.L (tryptophan 2,3-dioxygenase L homeolog): acts upstream of or within, ISS; IEA

Genes annotated directly: acts upstream of or within, IEA (4):
acmsd.L haao.L ido2.L kynu.L

GO term: L-tryptophan catabolic process
The chemical reactions and pathways resulting in the breakdown of L-tryptophan.
Identifier: GO:0006569
Synonyms: tryptophan breakdown; tryptophan catabolism; tryptophan degradation
Parent terms: is a amino acid catabolic process; is a aromatic amino acid catabolic process; is a indole-containing compound catabolic process; is a proteinogenic amino acid catabolic process
